Organism: Mus musculus
Source: miEAA, GO Annotations indirect mature

microRNAs (5):
- mmu-miR-124-3p
- mmu-miR-3072-3p
- mmu-miR-329-3p
- mmu-miR-362-3p
- mmu-miR-758-3p

microRNA set: positive regulation of aldosterone biosynthetic process (GO:0032349)
